microRNA set: Yap1
Species: Mus musculus
Database: miEAA, miRTarBase mature

microRNAs (1):
- mmu-miR-375-3p
